Organism: Homo sapiens
Source: Harmonizome dataset GO Molecular Function Annotations 2015
Set type: molecular function

Genes (11):
AQP1, AQP10, AQP2, AQP3, AQP4, AQP5, AQP6, AQP7, AQP8, AQP9, MIP

Gene set: polyol transmembrane transporter activity
Catalysis of the transfer of a polyol from one side of the membrane to the other. A polyol is any polyhydric alcohol. (Gene Ontology, GO_0015166)
Link: http://amigo.geneontology.org/amigo/term/GO:0015166
